outer membrane
Saccharomyces cerevisiae S288C, Gene Ontology annotations

The external membrane of Gram-negative bacteria or certain organelles such as mitochondria and chloroplasts; freely permeable to most ions and metabolites.

Identifier: GO:0019867
Parent terms: is a membrane
Child terms with annotated genes: organelle outer membrane (131)
Aspect: cellular component
Evidence codes: IEA electronic annotation

Genes annotated directly (2):
- SAM50 (SAM complex subunit SAM50): located in, IEA
- YNL208W (uncharacterized protein): located in, IEA

Further genes annotated to more specific terms (130):
CHO1 ERG9 AIF1 FAA1 NCA2 YJU3 UBP16 PRM3 MSP1 CAF4 GLK1 SEN2 TOM40 FUN14 MPF1 HMX1 PFK1 UBX2 STE24 SEN15 MDM10 ISC1 VPS13 ATG39 MDM34
YPT31 SWH1 TOM5 MMR1 TOM7 TMA19 ERG27 RHO1 MCP1 SAM37 HXK1 UTH1 PPG1 IML2 SEN34 MMM1 ZEO1 TOM6 ALO1 GTT1 MPS2 YGR266W VPS1 MFI2 TOM70
CSM4 DPI8 GPX1 FZO1 LSP1 COI1 OM45 RDL1 NVJ1 FMP52 VAC8 SAM35 MGM1 PFK2 JSN1 GPM1 PDH1 EMI2 SEN54 MIM2 AYR1 BNA4 NPL4 YPT32 CDC48
PIS1 MIM1 EHT1 MCO6 NCP1 TCD2 POR1 VMS1 DOA1 MCR1 FIS1 YPT7 CBR1 SCM4 TSC10 DNM1 ATG32 ERG6 SEC4 PIL1 UGO1 TCD1 MCY1 SAC1 CAB5
ACL4 PTH2 TOM71 NGK1 GEM1 POM33 CNM1 MDV1 KAR5 DPM1 GPX2 UIP4 GUT2 TOM20 POR2 TOM22 PUF3 TMH18 YSC83 GSF2 POM34 CPT1 XDJ1 HFD1 VPS21
MDM12 BRR6 HXK2 TAZ1 OM14
